# Parkinson's disease 22

Organism: Caenorhabditis elegans
Source: Alliance of Genome Resources disease annotations
Evidence codes: IEA electronic annotation

A late onset Parkinson's disease that has material basis in autosomal dominant inheritance of heterozygous mutation in the CHCHD2 gene, which encodes coiled-coil-helix-coiled-coil-helix domain containing protein 2, on chromosome 7p11.2.

Associated genes (1):
- har-1 (Hemiasterlin resistant protein 1): implicated via orthology, IEA based on CHCHD2 (Hsa), Chchd2 (Dme)

Identifier: DOID:0080504
Synonyms: autosomal dominant Parkinson's disease 22; CHCHD2-RELATED CONDITION; PARK22; Parkinson disease 22, autosomal dominant
Parent terms: is a autosomal dominant disease; is a late onset Parkinson's disease
